3-beta-hydroxysteroid 3-dehydrogenase (NADP+) activity
Mus musculus, Gene Ontology annotations

Catalysis of the reaction: a 3-betahydroxyl sterol + NADP+ = a 3-oxosterol sterol + NADPH + H+.

Identifier: GO:0000253
Synonyms: 3-keto sterol reductase activity; 3-keto-steroid reductase activity
Parent terms: is a steroid dehydrogenase activity, acting on the CH-OH group of donors, NAD or NADP as acceptor
Child terms with annotated genes: 3-beta-hydroxy-5-beta-steroid dehydrogenase (NADP+) activity (10); 5-alpha-androstane-3-beta,17-beta-diol dehydrogenase (NADP+) activity (18)
Aspect: molecular function
Evidence codes: EXP inferred from experiment; IBA biological aspect of ancestor; IDA direct assay; IEA electronic annotation; IMP mutant phenotype; ISO sequence orthology; ISS sequence or structural similarity

Genes annotated directly (6):
- Hsd3b5 (hydroxy-delta-5-steroid dehydrogenase, 3 beta- and steroid delta-isomerase 5): enables, EXP PMID:7491113; IEA; ISO
- Hsd3b1 (hydroxy-delta-5-steroid dehydrogenase, 3 beta- and steroid delta-isomerase 1): enables, IEA; ISS; ISO
- Cbr3 (carbonyl reductase 3): enables, ISO; IEA
- Hsd17b7 (hydroxysteroid (17-beta) dehydrogenase 7): enables, IDA PMID:12829805; IDA (occurs in endoplasmic reticulum membrane) PMID:12829805; IMP PMID:20185768; EXP PMID:20659585; 5 more
- Dhrs11 (dehydrogenase/reductase 11): enables, IEA; ISS; ISO
- Hsd3b4 (hydroxy-delta-5-steroid dehydrogenase, 3 beta- and steroid delta-isomerase 4): enables, EXP PMID:8145763; IEA; ISO

Genes annotated directly: enables, ISO (14):
Hsd3b3, Akr1c13, Akr1cl, Hsd3b6, Akr1c6, Akr1c18, Akr1c21, Akr1c14, Hsd3b2, Akr1c20, Akr1c19, Akr1c12, Dhrs4, Hsd3b9

Further genes annotated to more specific terms (1):
Hsd17b6
